# PMC11356322__F3

Organism: Homo sapiens
Source: Harmonizome dataset PFOCR Pathway Figure Associations 2024
Set type: pathway
Association: protein-pathway associations extracted from figures in published literature
Measurement: association by literature curation

Metabolic pathway interaction network of Cluster-0 metabolite (4-hydroxybenzoic acid) (Pathway Figure Optical Character Recognition, )

Genes (9):
- COQ2 (coenzyme Q2, polyprenyltransferase)
- COQ5 (coenzyme Q5, methyltransferase)
- COQ6 (coenzyme Q6, monooxygenase)
- COQ9 (coenzyme Q9)
- KMO (kynurenine 3-monooxygenase)
- PDSS1 (decaprenyl diphosphate synthase subunit 1)
- PDSS2 (decaprenyl diphosphate synthase subunit 2)
- SQLE (squalene epoxidase)
- SULT1A1 (sulfotransferase family 1A member 1)

Study: PMC11356322
Link: https://pfocr.wikipathways.org/figures/PMC11356322__F3.html
